dephosphorylation (GO:0016311)
Drosophila melanogaster, FlyEnrichr library GO Biological Process 2018

Set type: genes annotated to a Gene Ontology biological process

Genes (140):
Acph-1, Alp1, Alp10, Alp11, Alp12, Alp2, Alp4, Alp5, Alp8, Alp9, alph, CanA-14F, CanA1, CanB, CanB2, Cdc14, CG10089, CG10352, CG10376, CG10417, CG11291, CG11425, CG11426, CG11437, CG11438,
CG11597, CG12078, CG12091, CG12746, CG13197, CG14297, CG15035, CG15385, CG15528, CG15739, CG15743, CG17026, CG17027, CG17028, CG17029, CG17294, CG17598, CG17746, CG1809, CG18662, CG2680, CG32487, CG32488, CG32568, CG3292,
CG3632, CG42327, CG4733, CG5567, CG5577, CG6656, CG6805, CG7115, CG7378, CG8584, CG9389, CG9391, CG9449, CG9451, CG9452, CG9784, cN-IIIB, csw, Dd, Epp, eya, Fcp1, fig, flw, hzg,
IA-2, INPP5E, laza, Mipp1, Mipp2, Mkp, MKP-4, Mkp3, Mppe, mtm, Mtmr6, mts, Nil, NT5E-2, Pdp, Pgam5, Pgam5-2, Phlpp, phu, Pp1-13C, Pp1-87B, Pp1-Y1, Pp1-Y2, Pp1alpha-96A, Pp2A-29B,
Pp2B-14D, Pp2C1, Pp4-19C, PpD3, PpD5, PpD6, Ppm1, PpN58A, PPP4R2r, PpV, PpY-55A, primo-1, primo-2, PRL-1, Pten, PTP-ER, Ptp10D, Ptp36E, Ptp4E, Ptp52F, Ptp99A, Ptpmeg, Ptpmeg2, PTPMT1, puc,
rdgC, ssh, Ssu72, stg, Sur-8, ttm2, ttm3, ttm50, twe, tws, Ublcp1, wdb, wrd, wun, wun2
